# basal cortex

Organism: Caenorhabditis elegans
Source: Gene Ontology annotations
Aspect: cellular component
Evidence codes: IBA biological aspect of ancestor

The region that lies just beneath the plasma membrane on the basal edge of a cell.

Genes annotated directly (3):
- cls-1 (Protein CLASP-1): is active in, IBA
- cls-2 (Protein CLASP-2;TOG domain-containing protein): is active in, IBA
- cls-3 (Protein CLASP-3): is active in, IBA

Identifier: GO:0045180
Parent terms: is a cell cortex region; part of basal part of cell
